Transcription factor: SP9 (Sp9 transcription factor)
Species: Homo sapiens
Database: ChEA3 tissue library, adipose
Content: genes co-expressed with the factor in samples of this tissue

Co-expressed genes (300):
PTGES3P5, H3C7, ANKRD33, NTSR1, INA, ALK, RP11-541M12.3, MRAP2, TMEM132B, H4C6, ITGB3, SLC7A14, YBX1P7, SDC1, H1-1, CTD-2375G15.1, ADGRG7, GPR68, RFX8, H3C3, ITPR3, MRPL35P1, ACP7, SNTG1, CNIH3,
HTR2C, TMEM158, H2AC8, H4C2, CDCP1, RP11-420B22.2, RP11-100E13.3, H4C3, GVINP2, LRFN5, PTPRU, MTCL1, CSMD2, RP11-44N12.4, ETV1, STC1, ACVRL1, CTD-2194F4.2, H1-3, BDKRB2, FER1L6, H3C2, CEP170, H3C8, SPRED1,
RP1-305G21.1, RP11-253M7.3, H3C11, RNF182, FZD1, RP11-381E24.4, H2AC16, H1-5, NGEF, PLEKHG4, CIT, H3C1, SLC9A7, ARHGAP22, THBD, ADAMTSL1, PSD3, SCARA3, NRIP3, IFNE, ADAMTS14, SP8, SUPT20HL1, C10orf55, PRKG2,
RP11-810O3.2, ADCY8, H2BC14, PGAM1P7, GPRIN1, KY, RASSF8, H3C13, SLC35E4, RBPJ, CTBP2P8, H4C4, DCBLD2, SMCP, MYO1B, OR7E22P, RP11-756P10.1, RP11-769N21.2, RPEP1, STEAP3, H2AC11, H2AC4, RP1-34B20.21, H4C1, OR5BH1P,
NPTX1, RP11-395C17.1, H2AC7, OR51H1, IL13RA2, RP11-321E2.8, SLC43A3, OR5AM1P, BRINP1, ADORA2A, FZD10, H2AC15, NXPE2P1, TNP1, FAM180A, HS3ST3A1, H2BC13, NIBAN1, SNED1, HMGA2, PDGFRA, SYNJ2, H2BC10, RP11-95P9.1, GREM2,
PCDHGC5, E2F2, COL14A1, SLC25A20P1, H2AC17, PHLDA1, FAM204CP, RP11-1060J15.3, RPS5P2, H3C12, MTND5P8, PRR9, MTND4P10, RP11-40B20.1, OR1J1, USP17L15, RP11-432B6.1, TUBB3, PRRX1, H2AC14, FERMT1, TSHZ3, KCND2, SNCB, OR52W1,
SIPA1L3, WASF5P, SLC35F4, RP11-108A14.2, RP11-17G11.1, RPSAP52, ADAMTS6, CBLL2, OR2L2, SPANXN5, COLEC12, H3C6, C1GALT1, RP11-326I11.1, KCNN1, CLDN11, LGR6, CD109, EPHB1, CYP2G2P, H2AC12, MTMR11, GLYATL1P2, SYTL5, BARD1,
ATP8B2, BRCA2, H2AC19, IFNWP19, PLXNA1, OR8B3, KIAA1549L, MYO9B, AKAP4, H1-4, AHRR, CTD-2325K12.1, MTATP6P17, H2AC13, H2BC11, KRTAP15-1, DPP4, IPO5, CLGN, H2BC4, HELLS, CTD-2501B8.1, RP11-340M11.1, OR6C3, CORO2B,
SIGLEC29P, H2AC21, CAMK1G, C17orf78, OR4K11P, RP11-428P16.2, HSPD1P14, OR2T11, SIGLEC15, DNMT3B, MTND1P22, NPM1P27, MTND6P2, RIN1, MTCO2P7, PRTFDC1, SLC25A6P5, RP11-20P5.2, AC005040.3, TRPV2, PTGIS, OR7A10, BAALC, GAPDHP55, SACS,
ATL1, SEBOX, LRP11, SP3, BIVM, NT5E, H2BC17, AHNAK2, C14orf132, CLIP2, RP11-494K3.2, BMAL2, H2BC3, TMEM35A, RPL36AP41, RIPPLY2, IRX2, COL13A1, RP4-733B9.1, ALX1, GPR39, ABHD2, OR7E1P, ANPEP, EREG,
AC108059.4, NXF4, OR4F13P, LTBP2, LL22NC03-22A12.9, SLC6A15, OR56A5, SSX2IP, HMCN1, SH2B3, S1PR2, OLFML2B, BRIP1, MTND2P19, SPINT4, HGF, LIM2, CTD-2228K2.1, MTCO2P18, MMP16, CARM1LP, BMERB1, HSD3B7, CEP170P1, TPST2P1,
SPATA12, KLF2P1, AK5, RLN2, MASP1, RP11-467I20.4, PLCE1P1, MAPK6P4, SPTSSB, GALNT12, TBX3, ZNF479, SYT7, OR1AA1P, POLQ, SLC35F2, VIM, NEIL3, FAM20A, MTND5P30, VCAN, PAQR3, HS3ST3B1, ACTBP7, GPR26
